Organism: Homo sapiens
Source: Harmonizome dataset Pathway Commons Protein-Protein Interactions
Set type: interacting protein
Association: protein-protein associations from low-throughput or high-throughput protein-protein interaction data
Measurement: association by data aggregation

Genes (82):
ACTB, ATP2B1, ATP2B2, ATP2B3, ATP2B4, CACNA1A, CACNA1B, CACNA1C, CACNA1D, CACNA1E, CACNA2D2, CACNA2D3, CACNB1, CACNB2, CACNB3, CACNB4, CACNG2, CACNG4, CALM1, CATSPER1, CATSPER2, CATSPER3, CATSPER4, CATSPERB, CATSPERD,
CATSPERG, CLIC2, CNGA1, CNGB1, ESRRA, FKBP1B, HNF4G, HTR3A, HTR3B, HTR3C, HTR3D, ITPR1, ITPR2, ITPR3, MCOLN1, MCOLN2, MCOLN3, ORAI1, P2RX1, PKD2L1, RORB, RYR1, RYR2, RYR3, SMURF2,
SRI, STIM1, TNNC1, TNNC2, TNNT1, TNNT3, TPCN1, TPCN2, TRDN, TRIM55, TRIM63, TRPA1, TRPC1, TRPC3, TRPC4, TRPC4AP, TRPC5, TRPC6, TRPC7, TRPM1, TRPM2, TRPM3, TRPM6, TRPM7, TRPM8,
TRPV1, TRPV2, TRPV3, TRPV4, TRPV5, TRPV6, UPF2

Gene list: TNNI2
troponin I type 2 (skeletal, fast). This gene encodes a fast-twitch skeletal muscle protein, a member of the troponin I gene family, and a component of the troponin complex including troponin T, troponin C and troponin I subunits. The troponin complex, along with tropomyosin, is responsible for the calcium-dependent regulation of striated muscle contraction. Mouse studies show that this component is also present in vascular smooth muscle and may play a role in regulation of smooth muscle function. In addition to muscle tissues, this protein is found in corneal epithelium, cartilage where it is an inhibitor of angiogenesis to inhibit tumor growth and metastasis, and mammary gland where it functions as a co-activator of estrogen receptor-related receptor alpha. This protein also suppresses tumor growth in human ovarian carcinoma. Mutations in this gene cause myopathy and distal arthrogryposis type 2B. Alternatively spliced transcript variants have been found for this gene. [provided by RefSeq, Mar 2009] (NCBI Entrez Gene Database, 7136)
Link: http://www.ncbi.nlm.nih.gov/gene/7136
